microRNA set: myotube differentiation involved in skeletal muscle regeneration
Species: Homo sapiens
Database: miEAA, miRPathDB GO Biological process mature

microRNAs (1):
hsa-miR-101-3p
